gnathodiaphyseal dysplasia
Xenopus laevis, Alliance of Genome Resources disease annotations

An osteochondrodysplasia characterized by cementoosseous lesions of the jawbones, bone fragility, bowing/cortical thickening of tubular bones, and diaphyseal sclerosis of long bones that has material basis in heterozygous mutation in the ANO5 gene on chromosome 11p14.3.

Identifier: DOID:0111533
Synonyms: GDD; gnathodiaphyseal sclerosis; Levin syndrome 2; osteogenesis imperfecta, Levin type; osteogenesis imperfecta with unusual skeletal lesions
Parent terms: is a autosomal dominant disease; is a osteogenesis imperfecta; is a Jaw Abnormalities
Evidence codes: IEA electronic annotation

Associated genes (2):
- ano5.L (anoctamin 5 L homeolog): implicated via orthology, IEA based on ANO5 (Hsa)
- ano5.S (anoctamin 5 S homeolog): implicated via orthology, IEA based on ANO5 (Hsa)
